Gene set: hsa-miR-3675-3p
Species: Homo sapiens
Database: Harmonizome dataset TargetScan Predicted Nonconserved microRNA Targets
Link: http://www.targetscan.org/cgi-bin/targetscan/vert_70/targetscan.cgi?mirg=hsa-miR-3675-3p
Set type: microRNA
Association: target gene-microRNA associations predicted using nonconserved miRNA seed sequences
Measurement: association by computational motif search

Genes (433):
ENSA, FZD7, ANXA1, CISD2, TRIL, ACYP1, LHFPL1, SC5D, ACP1, OGT, SMARCA5, PCDH10, DHX36, PENK, USP12, ARSK, CD48, CIMAP1C, PSMD6, CCNK, PLEKHH1, MRTFB, RGS21, ADRB2, CLPX,
FIGNL1, TMPRSS11E, SCN7A, CNOT7, DCBLD1, DNAJB4, MSH4, IPPK, KIAA0825, NUDT21, BECN1, PROK2, MMP12, GPR12, SLCO1A2, STARD8, SAMD9, LPAR4, CDRT4, ORC2, ZSCAN12, IQSEC3, ZFX, TBX3, MAGOHB,
TMEM135, METTL21A, FKBP4, STK38L, ERI1, RNF168, GLRA4, EVI2A, GLUL, RDH11, HDDC2, ZSCAN20, SAMSN1, FAM151B, KCNA5, PGAP4, KALRN, DNAJC25-GNG10, GNG10, DCLK1, LLPH, HOXA10, MRPL17, CNR1, MRAP2,
ARHGAP20, RHOBTB1, CAMTA1, MFAP3L, ARHGAP12, CENPS, MAP1LC3C, DCN, LIMA1, HABP4, ENY2, GPRASP1, JRKL, SATB1, SGO1, PMP2, VN1R1, SMIM3, SMIM21, PRNP, ATP10D, TBC1D23, SLC38A9, CYP17A1, SUPT7L,
TMEM221, IL25, CDK1, OVOL1, NEK4, C5AR2, SLC27A2, THAP10, USO1, MARCHF3, DUT, TSTD3P, CARINH, SPARC, CLEC4D, HPGD, SCAMP1, RAB38, FLT1, IFNGR1, SENP5, PSTPIP2, SLC35A3, AIRIM, C21orf91,
DDX52, TNFRSF19, TPM3, SLC50A1, NUDT12, LYRM7, IBTK, CD46, AKR1D1, RNF6, STXBP3, RNF146, OTOGL, MTFMT, WDR20, PPIP5K1, FANCM, CYBRD1, EIF5B, ETFDH, LRP6, SAMD5, TRIM6, TMEM254, MACF1,
GCFC2, CLEC1A, FAM20A, PRG4, WDR12, WWOX, PAG1, LTA4H, GRSF1, CLDN16, DDIT3, ANO5, RECQL, PIKFYVE, RNF175, PABPC4L, IQCJ-SCHIP1, SCHIP1, KLF5, MAFK, ANXA10, TAC1, DDO, ZNF624, GFPT2,
TRAM1, SERPINB2, SLC7A8, EIF2AK3, CMTM7, RFX4, LURAP1, PRIMA1, TSPAN12, GLRB, ANKEF1, ARHGAP11A, ZRANB2, USP9X, RPL31, CALU, SLC25A43, FNDC7, DENND11, AMN1, TRIM9, RDX, COL15A1, MAP2, YWHAB,
VDR, CCDC14, SPTY2D1, TRA2A, CHRNA7, MRPS31, PRP4K, UBE2E1, GALNT4, NIFK, TIMELESS, VCPKMT, MED23, TAF8, CCDC43, HDAC8, TBC1D9, GOLPH3, ZNF22, RFLNB, QTRT2, ARL10, POC1B-GALNT4, BCL2L11, CRY2,
TMCO1, HTR1D, GPR137B, CRIM1, RIC1, SPOCK3, LRRC15, CTNND1, MPLKIP, FAM131B, CDC73, TPR, MEX3A, ZNF12, RND3, PIGC, C1QL3, LRRC52, ATM, ADGRG4, SEC61G, GPLD1, TSN, NCOA7, EEF1AKMT2,
TIMM8B, SLC17A6, EHF, ATP2A2, DMRTA2, HK2, YIPF5, COPS2, ZDHHC9, NIPBL, NUP153, PKD2L2, TMPRSS11A, LOC643802, SCG3, MAGEB1, SMAD1, KIAA1586, NCKAP5, CDC25C, TMPRSS12, FIGN, PRPSAP2, TVP23C-CDRT4, FECH,
IL5RA, SLC33A1, SEPHS1, CFAP44, C3orf38, GNA12, DNASE1L1, MYCL, BRAP, HNRNPUL2, RRAS2, ITGAD, OPRK1, DIDO1, LARP1B, FAM169BP, ISCA1, LGR6, CCT5, RBMX, TCAF1, AUNIP, CEP120, MRPL35, ZSCAN29,
GNS, UBXN2B, ITK, NONO, PLEKHA7, SLFN13, CCR9, ARFIP1, GPATCH4, DPY19L3, VMA12, PTPRC, PPP1CB, PAN3, MBD4, RIPK4, ERBB3, COMMD10, SRSF12, CD200R1, CTNNA3, GATAD2B, GAD1, PAH, ARB2A,
RAB21, CEP170, PUM2, KIAA1328, REST, DNAH14, RTRAF, TTC13, KDM8, TTC14, BAG2, OTUD6B, DRC2, CRB2, CUL4A, ZNF208, CYLD, SETDB2, TMPRSS2, BEAN1, NRAS, PDZD9, SNRPB2, GEMIN8, CENPA,
TMSB15B, GBP5, KIF3A, CD55, PYROXD1, NCAPD3, EDNRA, SYAP1, MAPK3, CREBRF, HIBCH, RPS24, FRMD8, SLC15A2, SPPL2B, SLC16A1, PIP5K1C, GABRA2, SLC25A15, C22orf39, RCN2, ZSCAN23, ZNF710, TXLNB, TPX2,
NR4A2, ZNF83, CLEC5A, TXNRD1, RAB29, PATL2, AKAP19, SSH1, MSS51, MMACHC, TMSB15A, SH3BP4, SPRYD7, CLHC1, ITIH5, DCTN3, UVSSA, KGD4, FKBP6, TMEM14B, NUP62CL, PCMT1, ST6GALNAC2, MEGF10, MAPK9,
GGA1, ALPI, LSM8, SMIM13, HACE1, ZNF549, LOC100506422, SP3, DNAJA4, TCAIM, DTNA, CD2, LINC01465, CA2, ATP5MG, PCLO, HYAL4, HPCAL4, TXNDC12, ABRAXAS2, TMPO, VANGL1, IBA57, RPA1, TMED7-TICAM2,
RNF19B, SMYD2, DNAI4, RAP2C, SLC27A6, TICAM2, ACADL, RNF13
